Organism: Mus musculus
Source: CellMarker 2.0
Tissue: Lymph
Condition: normal

Marker genes (2):
- Ccl21a (C-C motif chemokine ligand 21 (serine)): experiment (PMID 34133923)
- Fxyd6 (FXYD domain-containing ion transport regulator 6): experiment (PMID 34133923)

Cell type: Endothelial cell, Lymph
Cell Ontology: CL:0000115
Papers: Tumor vessel co-option probed by single-cell analysis. Cell reports 2021 (PMID 34133923)
